Organism: Homo sapiens
Source: Harmonizome dataset GeneSigDB Published Gene Signatures
Set type: PubMedID
Association: gene-PubMedID associations by PubMedID of publication reporting gene signature
Measurement: association by data aggregation

Genes (13):
CXCL10 IFI27 IFI6 IFIT1 IFIT2 IFITM1 IFITM2 IFITM3 ISG15 MX1 OASL SP110 STAT2

Set: 12717400-Table2
Study: PMID:12717400
Link: http://genesigdb.org/genesigdb/signaturedetail.jsp?signatureId=12717400-Table2
